Organism: Xenopus laevis
Source: Gene Ontology annotations
Aspect: biological process
Evidence codes: IEA electronic annotation

Genes annotated directly (3):
- ugdhl.L (UDP-glucose dehydrogenase like L homeolog): acts upstream of or within, IEA
- ugdh.S (UDP-glucose 6-dehydrogenase S homeolog): acts upstream of or within, IEA
- ugdh.L (UDP-glucose 6-dehydrogenase L homeolog): acts upstream of or within, IEA

GO term: UDP-glucuronate biosynthetic process
The chemical reactions and pathways resulting in the formation of UDP-glucuronate, a substance composed of glucuronic acid in glycosidic linkage with uridine diphosphate.
Identifier: GO:0006065
Synonyms: UDP-glucuronate anabolism; UDP-glucuronate biosynthesis; UDP-glucuronate formation; UDP-glucuronate synthesis
Parent terms: is a nucleotide-sugar biosynthetic process; is a carboxylic acid biosynthetic process; is a UDP-glucuronate metabolic process
